Organism: Caenorhabditis elegans
Source: WormBase phenotype annotations
Further genes annotated only to more specific terms: 568

Genes whose perturbation gives this phenotype (60):
- adm-4 (Disintegrin and metalloproteinase domain-containing protein 17 homolog): (RNAi) WBPaper00026838
- apx-1 (Anterior pharynx in excess protein 1;Delta-like protein;EGF-like domain-containing protein): (allele) WBPaper00003363
- arf-1 (ADP-ribosylation factor 1-like 2): (allele) WBPaper00038432
- arf-6 (ADP-ribosylation factor 6): (allele) WBPaper00038432
- bar-1 (Beta-catenin/armadillo-related protein 1): (allele) WBPaper00024331
- can-1: (allele) WB:WBVar00241528
- ced-3 (Cell death protein 3 subunit p17): (allele) WBPaper00038432
- ced-4 (Cell death protein 4): (allele) WBPaper00038432
- ceh-13 (Homeobox protein ceh-13): (allele) WBPaper00048777
- ceh-20 (Homeobox protein ceh-20): (allele) WBPaper00048777
- chaf-1 (Chromatin assembly factor 1 subunit A dimerization domain-containing protein): (allele) WBPaper00040574
- cnt-2 (Arf-GAP with ANK repeat and PH domain-containing protein cnt-2): (allele) WBPaper00038432
- egl-27 (Egg-laying defective protein 27;GATA-type domain-containing protein): (allele) WBPaper00003650
- egl-43 (Zinc finger protein egl-43): (RNAi) WBPaper00028986; (RNAi) WBPaper00030769
- egl-46 (Transcription factor egl-46): (allele) WBPaper00059324
- egl-5 (Homeobox protein egl-5): (allele) WBPaper00048777
- fozi-1 (Formin-homology and zinc finger domains protein 1): (RNAi) WBPaper00028375
- glp-1 (glp-1/Notch intracellular domain): (allele) WBPaper00003363
- hlh-2 (Helix-loop-helix protein hlh-2): (RNAi) WBPaper00024330
- hpr-9 (Cell cycle checkpoint control protein;Cell cycle checkpoint protein hpr-9): (allele) WBPaper00038432
- K01B6.4 (Phage protein): (RNAi) WBPaper00028375
- let-23 (Receptor tyrosine-protein kinase let-23;receptor protein-tyrosine kinase): (allele) WBPaper00035553
- let-363 (Target of rapamycin homolog): (RNAi) WBPaper00042320
- let-60 (Ras protein let-60): (allele) WBPaper00035553
- lin-1 (ETS domain-containing protein): (allele) WBPaper00035553
- lin-12 (lin-12/Notch intracellular domain): (allele) WBPaper00001778
- lin-15A (Protein lin-15A): (allele) WBPaper00035553
- lin-15B (Protein lin-15B): (allele) WBPaper00035553
- lin-31 (Protein lin-31): (allele) WBPaper00035553
- lin-39 (Homeobox protein lin-39): (allele) WBPaper00044285; (allele) WB:WBVar00089691
- lin-41 (Protein lin-41): (allele) WBPaper00003929
- lin-53 (putative histone-binding protein lin-53): (allele) WBPaper00040574
- lit-1 (Serine/threonine kinase NLK): (RNAi) WBPaper00026603; (RNAi) WBPaper00046295
- lsy-12 (Histone acetyltransferase lsy-12): (RNAi) WBPaper00032078
- lsy-2 (Zinc finger protein lsy-2): (RNAi) WBPaper00027031
- mab-5 (Homeobox protein mab-5): (allele) WBPaper00044285
- met-2 (Histone-lysine N-methyltransferase met-2): (RNAi) WBPaper00059753
- mig-5 (Segment polarity protein dishevelled homolog mig-5): (allele) WB:WBVar00241539; (allele) WB:WBVar00241555
- mls-1 (T-box transcription factor mls-1): (allele) WBPaper00005080
- nhr-25 (Nuclear hormone receptor family member nhr-25): (RNAi) WBPaper00024664
- nrde-4 (ANK_REP_REGION domain-containing protein): (RNAi) WBPaper00059753
- pie-1 (Pharynx and intestine in excess protein 1): (allele) WBPaper00003363
- pop-1 (Protein pop-1): (RNAi) WBPaper00026603
- prg-1 (Piwi-like protein 1): (RNAi) WBPaper00059753
- rba-1 (putative histone-binding protein rba-1): (allele) WBPaper00040574
- rheb-1 (GTP-binding protein Rheb homolog 1): (RNAi) WBPaper00042320
- scc-2 (Nipped-B-like protein scc-2): (allele) WBPaper00038432
- sem-5 (Sex muscle abnormal protein 5): (allele) WBPaper00035553
- set-32 (SET domain-containing protein): (RNAi) WBPaper00059753
- skn-1 (BZIP domain-containing protein;Protein skinhead-1): (allele) WBPaper00003363
- snx-3 (Sorting nexin-3): (allele) WBPaper00040324
- sop-2 (Polycomb protein sop-2;SAM domain-containing protein): (allele) WBPaper00028988
- sor-3 (Sop-2-related protein 3): (allele) WBPaper00028988
- sptl-1 (Serine palmitoyltransferase 1): (RNAi) WBPaper00026799
- sur-2 (Mediator of RNA polymerase II transcription subunit 23): (allele) WBPaper00035553
- sys-1 (Beta-catenin homolog sys-1): (allele) WBPaper00026603
- vab-19 (ANK_REP_REGION domain-containing protein): (allele) WBPaper00006290
- vab-3 (Paired box protein 6 homolog): (allele) WBPaper00002228
- vps-35 (Vacuolar protein sorting-associated protein 35): (allele) WBPaper00038522
- wrm-1 (Armadillo repeat-containing protein wrm-1): (RNAi) WBPaper00026603

Phenotype: cell fate specification variant
Any variation in the processes that govern acquisition of particular cell fates compared to control animals.
Identifier: WBPhenotype:0000216
Parent terms: is a cell development variant
Child terms with annotated genes: cell induction variant (1); vulva cell fate specification variant (307); cell fate transformation (115); neuronal cell fate specification variant (266); loss of left right asymmetry (51); embryonic cell fate specification variant (22)
